oa1
Homo sapiens, Enrichr library Jensen TISSUES

Set type: genes or proteins expressed in a tissue or cell type
Resource: http://tissues.jensenlab.org/

Genes (13):
CACNA1F, CLCN4, DOP1A, FYRD1, GPR143, MLPH, SHROOM2, SLC45A2, SYTL2, TBL1Y, VCX, VCX3A, XG
